Organism: Mus musculus
Source: ChIP-Atlas target genes
Method: ChIP-seq peaks within 1 kb of the transcription start site, averaged over public experiments; at most 1,000 genes are listed

Genes ranked by mean peak score (1000):
Asmt, Cltc, Ostc, Lrpprc, Stat3, Hjurp, A730008H23Rik, Rps26, Fus, Sspn, Atf4, Ccni, 2010109A12Rik, Bzw1, Wwox, Tsc1, Zfp868, Rap2a, Tcf3, Ube2f, Dynlt2a2, Dynlt2a3, Ubb, Tcte3, Ermard,
Psmb2, Rpl27, Abhd16a, Ccng2, Zfp119a, Kctd9, Cdca2, BC005537, Cnot10, Cmc2, Cenpn, Dgat2, Kdm3a, Adnp, Tada3, Arpc4, Prkdc, Mcm4, Xpnpep3, St13, Zfand2a, Nme1, Kmt2d, Ints13, Fgfr1op2,
Cep63, Anapc13, Phf5a, Ilf2, Aco2, Mfsd8, Rab11a, Zgrf1, Larp7, Bmal1, Pop7, Ermardl1, Ttc32, Trmo, Baz1b, Supv3l1, Zbtb40, Fyco1, Kifc5b, Get1, Rps29, Med20, Gm20517, Bysl, Tfpt,
Prpf31, Ppp2r5b, Klhl18, Kif9, Srsf7, Ccnt1, Eif2s1, Atp6v1d, Usp48, Ints7, Dtl, Taf9, Rad17, Ak6, Ddx5, Cep95, Zwilch, Rpl4, BC003965, Calm3, Ywhag, Tpgs1, Zfp433, Gm32687, Slc35b1,
Katnb1, Erlin2, Usp5, Kifc1, Cdca3, Tmem129, Tacc3, Ddx20, Ice1, Brat1, Rexo4, Flad1, Dus1l, Tomt, Lamtor1, Zc3h6, Prmt5, Kptn, Ppm1l, Kat7, Rmnd1, Dcph1, Tmem131, Ube2b, Thrap3,
Mpc2, Dcaf6, Atf7, Hip1, Trrap, Dph6, Ermardl2, Prkcsh, Odad3, Mcm7, Mageb3, Ctdspl2, Ap4m1, Ap1g1, Trip12, Fbxo36, AW549877, Ttc41, Hsp90b1, Gar1, Hnrnph1, Nudcd3, Cic, Ubap2, Qrich1,
C9orf72, Utp18, Mbtd1, Ska2, Prr11, Pbld2, Hnrnph3, Trappc2b, Chordc1, Supt7l, Slc4a1ap, Rab5if, Wbp2, Rita1, Ddx54, Gnb2, Zfp959, Timm22, Ensa, Eif4a1, Srsf1, Maco1, Gorasp2, Sarnp, Ormdl2,
Tyw3, Mef2a, Cryz, Wdr77, Cnpy3, Atp5pb, Ogfod2, Nsfl1c, Polg, Osbp, Hlcs, Rpa2, Uaca, Trpm7, Ndufv1, Utp3, Rccd1, Gtf2b, Srp54c, Srp54b, Zbtb21, Nfx1, Lrch4, Snx12, Maz,
Rpp14, Htd2, Parp2, Gm38396, Wdr43, P4hb, Leng8, Gosr2, Spns1, Ndufs7, Mtrex, Dhx29, Zfp408, Esyt2, Cdk5rap2, Tbck, Asb7, Aimp1, Fmc1, Ciart, Lta4h, Imp4, Vma22, Tigd5, Eef1d,
Pemt, Frg2f1, Foxj3, Ubc, Tbcb, Rangap1, Polr2i, Tyw5, Maip1, Faf1, Cuta, Ddost, Rpl9, Psip1, Lias, Cfap20, Zswim4, Upf3a, Canx, Fnbp4, Bms1, Smim12, Dcaf11, Srpra, Foxred1,
Fchsd2, Ilf3, Hnrnpa2b1, Cbx3, Pafah2, Khsrp, Puf60, Psmc4, Mcrs1, Clasp1, Rgl2, Poldip3, Atg101, Sde2, Wdfy2, Tbccd1, Dnajb11, Ccdc107, Adh5, Ube2i, Sugct, Srp54a, Mplkip, Eprs1, Ap4e1,
Katnal1, Fam204a, Sharpin, Riok2, Maf1, Tial1, Ndufs1, Eef1b2, Agbl5, Trmt1l, Swt1, Slbp, Mff, Sesn1, Pak1ip1, G3bp2, Cep57l1, Rnf7, Ptdss1, Mterf3, Arl2, Stk11ip, Zfp335, Vti1b, Peli1,
Mapk7, Hint3, Sfxn5, Mob3a, Izumo4, Dnm2, Setd3, Mphosph9, Ccnk, Mtrfr, Rps17, Hspa9, Bsdc1, Ssu72, Selenow, Hexim2, Arih1, Rps3a1, Nudt15, Nfat5, Cdk5, Sel1l, Phpt1, Nolc1, Ddx41,
C87436, Alyref2, Neurl4, Gins2, 2810408A11Rik, Fam227b, Dtwd1, Drg2, Tnrc6a, Trmt2a, Tfap4, Ranbp1, Rab8a, Ndufa10, Fdxacb1, Cfap68, Usp37, Rprd2, Nup50, Cnot9, Cdk11b, Atp5f1b, Nabp1, Mettl25, Ccdc59,
Mrpl48, Kat6b, Nmt1, Zfp97, Zfp866, Usp36, Nfyc, Zfp143, Kat5, Gtf3c4, Ddx31, Wdr75, Srp19, Phf14, Coxfa4, Ep400, Crocc, Cat, Suco, Pole3, Flcn, 4933430I17Rik, Nop14, Grk4, Sdf4,
Dhx8, B3galt6, Rack1, Cdk4, Uqcrh, Rhbdd3, Lrrc41, Ewsr1, Tpmt, Kdm1b, Ptrhd1, Ptpn23, Pip5k1c, Pin1, Cenpo, Bag6, Mre11a, Mlec, Bloc1s1, Ankrd49, Eif2ak3, Add1, Zfp869, Nucleolin, Ddx42,
Ccdc47, Casp8ap2, Camta1, Zfp317, Tcerg1, Rplp2, Kmt2a, Gpn3, Fam216a, Cpeb4, Cetn3, Smg9, Tsnaxip1, Sugp1, Ranbp10, Nat10, Mau2, Cstf2t, Cep295, Slc39a9, Rmi1, Hnrnpk, Gtf2h3, Erh, Eif2b1,
Chrac1, Zfp119b, Zfp963, Pdap1, Bud31, Rab40c, Srgap2, Lrr1, Fam72a, Yme1l1, Mastl, Shoc2, Bbip1, Zfp628, Snapc5, Por, Irgq, Cstf1, Aurka, Uqcrq, Fam53c, Cdk12, Prcc, Nrdc, Map2k2,
Tmed1, Rps27rt, Rab13, Rdh14, Hps5, H3c14, H2ac19, H2ac18, Gtf2h1, Zc3h3, Sap130, Zmym6, Usp1, Ppp1r15b, Plekhg2, Cnot1, Tor1a, Rpp38, Ralbp1, Ift52, Steep1, Lsm4, Pex16, Ndufb5, Mrpl47,
Ammecr1l, Slc25a32, Dcaf13, Rnf214, Prdx1, Pih1d2, Pcsk7, Nkapd1, Crebrf, Atad2, Ndufb1, Lsg1, Edem3, Cpsf2, Zfp672, Wdr46, Tatdn3, Sh3bp5l, Rbx1, Pfdn6, Nsl1, Mars2, Fbrs, Cops8, Washc2,
Cdiptos, Cdipt, 2410002F23Rik, Dync2i2, Raf1, Gle1, Abhd11, Tars1, Ppil4, Phlpp1, Nudcd2, Mon1b, Hmmr, Atp7b, Atg12, Ap3s1, Alg11, Dnai4, Mier1, Fbxo33, Bbs10, Txlna, Dynlt2b, Tbrg4, Ctnnb1,
Tmem167b, Eif3f, Hinfp, Asf1b, Tnpo2, Smu1, Rsbn1, Repin1, Gga1, Cep43, Utp15, Ankra2, Rbm14, Nr1d2, Gm21992, Tom1l2, Mindy4, Impdh2, Drc3, Gatad2b, Zbtb5, Taf8, Swsap1, Mterf1b, Map3k4,
Atxn2l, Rcan1, Ift38, 1700037C18Rik, Map2k7, Ipo13, Hmgb2, Chtop, Cblb, Sertad3, Ndufs8, Hagh, Fahd1, Pdk2, Creld2, Atp5mc1, Alg12, Zfp511, Tubgcp2, Smg7, Drc8, Aopep, Tpr, Slc5a6, Odr4,
Capns1, Atraid, Aldh4a1, Cycs, Pfdn4, Eif3d, Cpsf1, Mfn2, Pfn4, Med4, Lsm6, Ing4, Faap24, Rbl1, Ino80, Gmfb, Exosc5, Bckdha, Sgta, Mettl1, Map4k1, Eif3k, Eef1akmt3, Timm13, Ptgr2,
Ndufs4, Iqch, Diaph1, Aagab, Ttll5, Esyt1, Erg28, Akirin1, Tspan4, Polr2l, Mrps28, Epg5, Cul5, Cdc25a, Ankrd39, Septin7, Rps3, Ift27, Erdr1x, Nopchap1, Ncdn, Mpp7, Kctd5, Cutc, Cox15,
AU040320, Thg1l, Mtf2, Gins4, Gale, Eftud2, Dnaaf19, Arhgap11a, Brd10, Ubald2, Tnrc6b, Slc10a6, Ndufb3, Mxd1, Hycc2, Emsy, Srp9, Smarcal1, Sec23b, Poc1a, Selenof, Psme3, Lamtor5, Jpt1, Hs2st1,
Ccdc9, Cactin, Tepsin, Ndufaf8, Fam90a1b, Atp6v0c, Apoo, Zcchc7, Spring1, Rnft2, Mtch2, Pik3r3, Rps7, Nprl2, Cyb561d2, Asxl1, Ppp6c, Nelfa, Med26, Kansl3, Ccdc12, Yju2, Srek1, Slc25a29, Slc25a25,
Prc1, Pan2, Klf11, Fam98a, Endov, Tbc1d2, Shprh, Sfswap, Polr3gl, Dis3l2, Cdc45, Rpl14, Cln8, Ankrd11, Ttc14, Supt4a, Itsn1, Eif3e, Cryzl1, Rps19, Phykpl, Nabp2, Mtmr12, Lrriq3, Laptm4a,
Knl1, Fpgt, Dpy19l4, Dele1, Ccna2, Tmem170, Qtrt2, Mynn, H2bc12, H2ac12, Ccdc191, Tom1, Tmem222, Stx16, Sgo1, Serac1, Rspry1, Rsad1, Psme3ip1, Nap1l4, Gtf2h5, Cox6a1, Anapc15, Zfp607b, Srd5a1,
Sacm1l, Polr2b, Pnkd, Nsun2, Noa1, Ngrn, Neurl2, Ctsa, Abca3, Abca17, Aamp, Prrg2, Nosip, Mpv17l2, Tomm40, Skic2, Nelfe, Gm13290, Gm13289, Gm13288, Gm13285, Cops3, Capn10, Txnl4b, Tomm6,
Snrpd3, Scyl1, Iffo2, Gucd1, Dhx38, Cops7a, Ccnt2, Bcl7b, Setd1a, Polr3f, Mpdu1, Ift140, Heatr1, Fpgs, Etf1, Dzank1, Dctn4, Cyb5b, Cramp1, Actl6a, Vps26c, Syncrip, Strn, Ing3, Exosc2,
Atg4d, Ahcyl2, Zfp142, Ttc16, Stub1, Slc25a19, Ptrh1, Psma2, Polr3e, Noct, Mrpl32, Bcs1l, Ankrd40, Anapc5, Zfp668, Zfp646, Zfp619, Ulk2, Ubac2, Trappc8, Trappc6b, Tmem218, Prelid3b, Pnisr, Phrf1,
Khdrbs1, Ankhd1, Ube4a, Thoc6, Tef, Tbc1d7, Stip1, Spty2d1, Snrpb, Pelp1, Kdm5c, Ibtk, Hcfc1r1, Gtf2f1, Cdk7, Ccdc124, Trmt10a, Tirap, Psmg1, Mttp, Mrpl23, Cdc34, Vps52, Tomm40l, Tmem256,
Tmem219, Stxbp4, Sec11c, Scnm1, Rps18, Riok1, Prpf38a, Poc5, Orc1, Nlgn2, Mterf1a, Lysmd1, Kctd2, Gtpbp10, Dnpep, Dcaf10, Cox11, Cage1, Atp5pd, Abhd2, Spink10, Snf8, Slc26a6, Rtca, Rraga,
Rabl3, Prdm10, Ifnar1, Gtf3c1, Gtf2e1, Fbxo38, Katnip, Sorbs3, Slc39a3, Sf3b3, Setmar, Rmnd5a, Pcbp1, Mettl8, Evi5l, Eif4g2, Dcaf17, Cox7a2l, Cog4, Cep120, Ccdc97, B9d2, Anks3, Angel1, Dnaaf8,
Tecpr1, Tbc1d10b, Snd1, Nol10, N4bp2l2, Mylpf, Mtf1, Leprot, Zfp407, Trim41, Tmbim6, Stk38, Slc33a1, Rrm1, Rpl3, Esrra, Brpf1, Ythdf2, Tbc1d9b, Stom, Smarca4, Rpl39, Rpl10, Mrps33, Ippk,
Ddrgk1, Cep85, Chlsn, Top3b, Stk38l, Rwdd1, Rtf2, Rptor, Opa1, LTO1, Itfg2, Incenp, Capza1, Troap, Pigm, Mtmr4, Marf1, Csnk2a1, Ap1m1, Zfp787, Trappc5, Topors, Strn3, Tzmp1, Rfxank,
Notch2, Naa60, Klf7, Kdm4a, Gss, Gm6712, Mef2bl, Fbxw8, Clptm1, Borcs8, Usp20, Psmb5, Ppp6r3, Ppp3ca, Nup133, Gspt1, Gpr19, Gpd1l, BC005624, Adam10, Zfp512, Pknox1, Pdcd11, Hsph1, Ect2,
Calm1, Atp5mk, Atp5mg, Ascc3, Zfp952, Zfp943, Zfp942, Usp3, Stim1, Rps5, Ip6k1, Borcs7, Wdr89, Vkorc1, Tmem33, Sp2, Smim8, Slc25a42, Proser3, Ocel1, Mettl23, Manf, Hspb6, Cpt2, Alkbh7,
Vps11, Upf2, Tomm20, Tm9sf1, Tle4, Stk25, Smg5, Sec31a, Psmc5, Nup214, Kansl2, Itgb1, Ftsj3, Eif4g1, Edrf1, Eapp, Chkb, Abcb8, Zfp955a, Zfp781b, Wdr53, Vps35, Tspyl2, Sec24c, Polr3a

Factor: Acaa2 (acetyl-CoA acyltransferase 2)
